prothoracic tarsal segment 4
Drosophila melanogaster, Alliance of Genome Resources curated wild-type expression

Fourth tarsal segment of the prothoracic leg. Proximally it articulates with the tarsal segment 3, and distally with the fifth tarsal segment.

Identifier: FBbt:00004673
Synonyms: T1 tarsal segment 4
Parent terms: is a tarsal segment 4; is a prothoracic tarsal segment

Genes expressed here (16):
- ap (apterous): (larval stage, transcript expression) PMID:1349545; (larval stage, in situ reporter) PMID:1349545
- CheA29a (Chemosensory protein A 29a): (adult stage, RNA in situ) PMID:11904775
- CheB42a (Chemosensory protein B 42a): (adult stage, RNA in situ) PMID:11904775; (adult stage, in situ reporter) PMID:11904775
- dsx (doublesex): (adult stage, in situ reporter) PMID:20454565
- Gr32a (Gustatory receptor 32a): (adult stage, in situ reporter) PMID:23810192; (adult stage, in situ reporter) PMID:24849350
- Gr33a (Gustatory receptor 33a): (adult stage, in situ reporter) PMID:23810192; (adult stage, in situ reporter) PMID:24849350
- Gr39a (Gustatory receptor 39a): (adult stage, in situ reporter) PMID:23810192; (adult stage, in situ reporter) PMID:24849350
- Gr58c (Gustatory receptor 58c): (adult stage, in situ reporter) PMID:24849350
- Gr5a (Gustatory receptor 5a): (adult stage, in situ reporter) PMID:24849350
- Gr61a (Gustatory receptor 61a): (adult stage, in situ reporter) PMID:24849350
- Gr64c (Gustatory receptor 64c): (adult stage, in situ reporter) PMID:24849350
- Gr64e (Gustatory receptor 64e): (adult stage, in situ reporter) PMID:24849350
- Gr64f (Gustatory receptor 64f): (adult stage, in situ reporter) PMID:24849350; (adult stage, in situ reporter) PMID:23810192
- Gr89a (Gustatory receptor 89a): (adult stage, in situ reporter) PMID:24849350
- Ir47a (Ionotropic receptor 47a): (adult stage, in situ reporter) PMID:25123314
- Ir56b (Ionotropic receptor 56b): (adult stage, in situ reporter) PMID:25123314
